Organism: Rattus norvegicus
Source: Gene Ontology annotations
Aspect: biological process
Evidence codes: IBA biological aspect of ancestor; ISO sequence orthology; ISS sequence or structural similarity

Genes annotated directly (3):
- Rab10 (RAB10, member RAS oncogene family): involved in, ISS; ISO
- Rab3gap1 (RAB3 GTPase activating protein catalytic subunit 1): involved in, ISS; ISO
- Rab3gap2 (RAB3 GTPase activating non-catalytic protein subunit 2): involved in, IBA; ISO

GO term: establishment of protein localization to endoplasmic reticulum membrane
The directed movement of a protein to a specific location in the endoplasmic reticulum membrane.
Identifier: GO:0097051
Synonyms: establishment of protein localisation in endoplasmic reticulum membrane; establishment of protein localization in endoplasmic reticulum membrane
Parent terms: is a establishment of protein localization to endoplasmic reticulum; is a establishment of protein localization to membrane
